Transcription factor: Clock (clock circadian regulator) (part 2 of 3)
Species: Mus musculus
Database: UniBind robust binding sites
Method: ChIP-seq peaks with a well-placed motif match, within 1000 bases of a transcription start site; from most of the collection's experiments

Genes with a site, most supported first, continued:
Lmln, Heg1, Sec22a, Fam162a, Mix23, Gsk3b, Timmdc1, Rmp64, Pcnp, Cmss1, Zfp654, Cggbp1, Mrpl39, Paxbp1, 4931406G06Rik, Il10rb, Rcan1, Ets2, Hmgn1, Gm41517, Ezr, Tagap1, Cep43, Plg, Dll1,
ENSMUSG00000095396, Noxo1, Gfer, Lmf1, Ilrun, Anks1, Tead3, ENSMUSG00000066170, ENSMUSG00000097714, Kctd20, ENSMUSG00000117080, ENSMUSG00000117007, BC004004, Mtch1, Gm26885, Pim1, Pknox1, ENSMUSG00000093323, Gm50455, Cd320, ENSMUSG00000092512, AA388235, Bag6, Ddx39b, Mrps18b,
Ppp1r10, Cenpq, Mmut, Cd2ap, Supt3, Polh, Xpo5, Abcc10, Zfp318, Mea1, Klhdc3, ENSMUSG00000084572, Gm20517, Bysl, Med20, Sgo1, Dus3l, Crb3, Fbxl17, Dreh, Ppp4r1, Wdr43, Qpct, Eml4, Abcg8,
Abcg5, Lrpprc, Socs5, Epc1, Mir1893, Gm28529, Rab18, Ccny, Esco1, Gprasp3, Nrep, Gm10549, Ube2d2a, Pcdh1, Rnf14, Gm23205, Fem1c, Sema6a, Dtwd2, Gm16283, Srfbp1, Ndst1, Ablim3, Txnl1, Nars1,
Dym, Smad7, Gm20544, Gm50209, ENSMUSG00000082848, Slc29a2, Pacs1, Sac3d1, Sf1, ENSMUSG00000079467, Taf6l, Uqcc3, Patl1, Psat1, 1110059E24Rik, Abhd17b, Jak2, Atad1, Fas, Noc3l, Blnk, Marveld1, Gm16541, Cnnm1, Gm47936,
Nfkb2, 4833438C02Rik, Habp2, Eif3a, Nmt2, Fam107b, Camk1d, Usp6nl, ENSMUSG00000118578, Arl5b, Nsun6, Commd3, Tubb4b, Nacc2, Sec16a, 0610009E02Rik, Snora17, Sardh, Rapgef1, Kyat1, Ntmt1, Gapvd1, Rabgap1, Nek6, Nr6a1,
Pkp4, Psmd14, Dpp4, Dcaf17, Mettl8, Metap1d, Itprid2, ENSMUSG00000082494, Ptprj, Ptpmt1, ENSMUSG00000091037, Qser1, Bmf, Slc27a2, Stard7, ENSMUSG00000103957, Mtln, Atrn, ENSMUSG00000085566, Ralgapa2, Zfp1001, Tbc1d20, Asxl1, 2500004C02Rik, Snta1,
1700003F12Rik, Raly, Samhd1, Tgm2, Fitm2, ENSMUSG00000053353, Stk4, Sdc4, Pltp, Ncoa5, Slc35h1, Gm14321, ENSMUSG00000087382, Mrgbp, Zfp512b, Pde7a, Skil, Fxr1, Gm43077, Gm5148, Hspa4l, Smad9, Miso1, Ntrk1, Cct3,
Tsacc, Ash1l, Dap3, Il6ra, Gm42809, Dennd4b, Selenbp2, Cgn, Rfx5, Rprd2, H2ac18, Gm20634, ENSMUSG00000105610, Prkab2, Csde1, Rhoc, Amigo1, Sars1, Extl2, Slc30a7, Slc72a1, Ptbp2, Rwdd3, Sec24d, Gm25501,
Pla2g12a, Ube2d3, 4930539J05Rik, H2az1, ENSMUSG00000105676, Eif4e, Lmo4, Ccn1, ENSMUSG00000097183, Gm43408, Spata1, Gng5, Dnase2b, Ndufaf6, Ripk2, Parail, Ube2r2, Ubap2, Tdrd7, Tex10, Ecpas, Ugcg, Ptbp3, ENSMUSG00000046145, E130308A19Rik,
Alad, E130102H24Rik, Dhcr24, Ssbp3, Efcab14, Gpbp1l1, Zswim5, Eif2b3, Dynlt4, Btbd19, Tmem125, Slc2a1, Rlf, Trit1, Pou3f1, ENSMUSG00000098760, Mtf1, Rnf19b, Yars1, S100pbp, Fabp3, ENSMUSG00000073752, Tmem200b, Gm50475, Epb41,
Zbtb40, Iffo2, Slc25a34, Casp9, Agtrap, Fbxo6, Ubiad1, Rbp7, H6pd, Espn, Rpl22, Tprg1l, Prxl2b, Abcb4, Phtf2, Tmem60, Psmc2, Dnajc2, Tmub1, ENSMUSG00000105858, Agap3, ENSMUSG00000104190, 1700096K18Rik, Cgref1, Cad,
Gckr, Fosl2, Ywhah, Fgfr3, ENSMUSG00000106896, Hgfac, Slc2a9, Fbxl5, Gm43182, Gm42983, Sepsecs, Sel1l3, Rbpj, Ube2k, N4bp2, ENSMUSG00000106978, Gm43323, Slain2, Uba6, Hsd17b13, Zfp644, Gm28039, Pole, Pxmp2, Chek2,
Hscb, Tpst2, Sdsl, Acad12, Arpc3, Anapc7, Gm42651, Hcar2, Ccdc62, Ccdc92, Zfp664, Gm42838, Bri3bp, Glt1d1, Por, Plod3, Znhit1, Lamtor4, Gpc2, Stag3, Gm43720, Sun1, Mrm2, Nudt1, Brat1,
Foxk1, Tnrc18, Actb, Spdye4b, Rbak, Casd1, Asns, ENSMUSG00000098767, Cped1, Zfp800, Ahcyl2, Lncpint, Chchd3, Cnot4, Hipk2, Tpk1, Zfp777, ENSMUSG00000092928, Ccdc126, Krcc1, Mir8112, Tmem150a, Eva1a, Nat8f5, Nat8f6,
Tprkb, Nat8f1, Timcc, Mxd1, Gfpt1, Nr2c2, Gt(ROSA)26Sor, Erc1, C1ra, Gapdh, Cdkn1b, Tmem238, Rnf225, Zfp446, Zbtb45, Ppp1r37, Apoe, Tomm40, Lncob1, 4732471J01Rik, Bckdha, Exosc5, Akt2, Fbl, ENSMUSG00000109015,
Actn4, Zfp568, Hamp, Hpn, Nudt19, Zfp939, ENSMUSG00000046372, Zfp619, AW146154, Gm20449, Ptov1, Tsg101, Uevld, Wdr73, Sec11a, Gm44751, Hikeshi, Crebzf, Rsf1, Aamdc, Tsku, P2ry2, Arap1, ENSMUSG00000110239, Lrrc51,
Smg1, 4930583K01Rik, Gde1, Acsm3, Anks4b, Aqp8, Ino80e, Hirip3, Sephs2, 9430038I01Rik, Mtg1, BC024386, Hras, Lrrc56, Mir210, Plpbp, ENSMUSG00000091154, Got1l1, Eif4ebp1, Pcm1, Asah1, Cdkn2aip, Hpgd, Sh2d4a, Gatad2a,
ENSMUSG00000110052, Uba52, ENSMUSG00000080058, Rab3a, Ankle1, Unc13a, Rab8a, Gm16091, Med26, Nr3c2, Smad1, Otud4, Gadd45gip1, Rad23a, Dnaja2, Neto2, Mir8109, Lonp2, Heatr3, ENSMUSG00000055968, Mir7071, Aktip, Ciapin1, Coq9, Kifc3,
Ces2a, Cog8, Nip7, Dhodh, Zfp1, 6430548M08Rik, 1700016A09Rik, Map1lc3b, Zc3h18, Aprt, Ankrd11, 2810013P06Rik, Afg3l1, Abcb10, Sipa1l2, Nrp1, Mir1903, Kbtbd3, Aasdhppt, Tmem123, Zfp317, Keap1, Kri1, Spc24, Kank2,
Hyls1, Pate2, Ei24, Msantd2, Cbl, Gm47528, Gm47544, Cadm1, Rexo2, Pts, Gm47077, Sdhd, Timm8b, Dixdc1, Fdxacb1, Cfap68, Ppp2r1b, Lingo1, Imp3, Prmt2ip, Parp6, ENSMUSG00000074256, Tle3, Anp32a, Rnf111,
Rfx7, 4930509E16Rik, Gclc, Gsta1, Sh3bgrl2, Ibtk, ENSMUSG00000103715, Pccb, Ryk, Gm37563, Tex264, Slc26a6, Gm10030, Cmtm7, Oxsr1, Scn5a, Rpsa, Gm24044, 1810030O07Rik, Eola1, Mtmr1, Mecp2, Dkc1, Ercc6l, Jpx,
ENSMUSG00000099189, Dnaaf6, Nup62cl, Kdm5c, Rb1cc1, ENSMUSG00000090031, Sgk3, Cspp1, Rdh10, Tmem70, Phf3, Tsga10, Gm26805, Myo1b, Bzw1, Als2, Ikzf2, Tmem169, Pecr, Tmbim1, Acsl3, Utp14b, Nppc, Eif4e2, Ugt1a9,
Pask, Ppp1r7, Zcchc2, Gm7160, Epb41l5, Klhdc8a, Adora1, Tmem183a, Nav1, Dennd1b, Gm37045, Cfh, Shcbp1l, Rgs16, A830008E24Rik, Gm38038, 4930523C07Rik, ENSMUSG00000104111, Uck2, ENSMUSG00000102909, Uap1, Gm37748, Gm10522, Dusp23, ENSMUSG00000088813,
Apcs, Akap12, Sash1, Nhsl1, Mtfr2, Sgk1, Vnn1, Epb41l2, Rev3l, Traf3ip2os1, Rpf2, Man1a, Gm16998, Gcc2, Dna2, Rufy2, Gm31763, Pfkl, Plpp2, Elane, Stk11, Adat3, Scamp4, Dot1l, Eef2,
Tdg, Txnrd1, Aldh1l2, Prdm4, Arl1, Gm4925, Slc17a8, Gm47719, Gm47718, Slc35e3, Gns, D930020B18Rik, Pip4k2c, Gm48815, Gls2, Gm52965, Ankrd52, ENSMUSG00000088393, Ikzf4, ENSMUSG00000081208, Pold2, Gck, Gm11967, Ccdc201, Cobl,
Egfr, Sertad2, Snrnp25, Stk10, Zfp354a, Mir7671, Irf1, Slc22a5, G3bp1, Galnt10, Cnot8, 2310033P09Rik, ENSMUSG00000072898, Mief2, Mir5100, Hs3st3b1, Aloxe3, Rnf227, Pfn1, Aspa, Mir132, Mir212, 1700016P03Rik, Rflnb, ENSMUSG00000088913,
Aldoc, Utp6, Rnft1, Dhx40, ENSMUSG00000098925, ENSMUSG00000105115, Rnf43, Supt4a, Dynll2, Trim25, Phb1, Tbkbp1, Mrpl45, Igfbp4, Plekhh3, Ubtf, Gpatch8, C1ql1, Kansl1, Gm22000, Smarcd2, 1810010H24Rik, Nol11, Wipi1, Cdc42ep4,
Nherf1, Fads6, Erln, Unk, Tmc6, Tha1, Cbx2, Arhgdia, ENSMUSG00000102881, Tbcd, Dnajc27, Iah1, Sntg2, Gm47375, Mettl28, Srp54a, Dnaaf2, 9330151L19Rik, Gm49383, F730035M05Rik, Timm9, 2700049A03Rik, D830013O20Rik, Gphn, Gm48226,
Atp6v1d, Eif2s1, Acot1, Nek9, Gtf2a1, Galc, Gm47439, Zc3h14, 1700064M15Rik, Serpina1d, Atg2b, Ccnk, Setd3, Traf3, Cep170b, Tex22, Crip2, Gdi2, Asb13, Idi1, Gm48574, Zmynd11, B3galnt2, H4c4, H2bc6,
ENSMUSG00000080741, H3c3, H2bc3, H2ac5-ps, ENSMUSG00000106595, ENSMUSG00000114828, Gm47683, Dtnbp1, Id4, Fam120a, Secisbp2, Auh, Cltb, Isca1, ENSMUSG00000089875, Zfp458, Zfp729b, ENSMUSG00000044081, Zfp65, Ndufs6, Gm15912, Rfesd, Atg10, Serinc5, Bhmt,
Hmgcr, Fam169a, Rad17, ENSMUSG00000052293, ENSMUSG00000078941, Mier3, Map3k1, Il6st, Slc38a9, Nnt, ENSMUSG00000116207, Tmem267, 3110070M22Rik, Fhit, Atxn7, Gm48163, Ube2e1, Zswim8, Dennd6a, Gm49032, Prxl2a, Tlr11, Abhd4, Carmil3, Irf9,
Gjb2, ENSMUSG00000115627, Kpna3, Fam124a, Gata4, Kctd9, Cdca2, Nudt18, Gtf2f2, Gpalpp1, Nufip1, Wbp4, Elf1, Tbc1d4, Farp1, Gm49282, Lrp12, Gm26684, Sqle, Washc5, Nsmce2, St3gal1, Zfat, Sack1h, Iqank1,
Plec, Kifc2, Zftraf1, Zfp7, Gm49527, Cdc42ep1, Sun2, Adsl, Pacsin2, ENSMUSG00000093394, Mapk12, Tymp, Gxylt1, Slc38a4, Tuba1c, Dip2b, Gm5475, Zfp174, Adcy9, Carhsp1, Mrtfb, Fgd4, Klhl22, Dgcr2, Gm20518,
Prodh, Hira, Mrpl40, Yeats2, Gm30505, Gp5, Xxylt1, Senp5, Nrros, Hgd, Ndufb4, Abhd10, Nfkbiz, Tomm70a, Btg3, Gabpa, Atp5pf, Cct8, B130034C11Rik, Scaf4, Cldn14, Psmg1, Zdhhc14, Rsph3a, Gm1604a,
Wtap, ENSMUSG00000117488, Bltp3a, ENSMUSG00000088022, ENSMUSG00000117084, Zfand3, Gm50019, Glo1, Gm15318, Ppt2, Gm20460, Nelfe, Skic2, Neu1, 1110038B12Rik, Gm25744, Abhd16a, H2-Q10, Rnf39, Slc25a27, Cyp39a1, Cul9, AI661453, Cimip3, Usp49,
Dazl, Man2a1, Washc1, ENSMUSG00000117637, Cebpz, Ndufaf7, Galm, Map4k3, ENSMUSG00000054957, Gm19696, Mettl4, 2700099C18Rik, Gm1976, Jcad, Ss18, Cdh2, Zscan30, Mocos, Bin1, ENSMUSG00000097413, Apc, Etf1, Pura, Ankhd1, Ndfip1,
Phax, Aldh7a1, Dctn4, Hmgxb3, Arhgef37, Nedd4l, ENSMUSG00000114210, Prelid3a, Tcf4, Ctif, Cpt1a, Gm36608, ENSMUSG00000117739, Gstp3, Rbm14, Gm21992, Neat1, Arl2, Snora57, 1810009A15Rik, Mir5136, Gm49416, Ints5, Ganab, Eef1g,
Ahnak, Fads1, Mrpl16, Zfand5, Gda, Tjp2, Pum3, Mir101b, Brd10, Gm50373, ENSMUSG00000118168, Rnls, Cyp26a1, Fra10ac1, Tm9sf3, Frat1, Rrp12, Pgam1, Ndufb8, Mrpl43, Twnk, Lzts2, Armh3, 4930505N22Rik, Pitx3,
Arl3, Sfxn2, Taf5, Sfr1, Cacul1, Grk5, ENSMUSG00000086430, Optn, Echdc3, Abca2, Paxx, Rabl6, Qsox2, Zdhhc12, Endog, BC005624, Usp20, Fnbp1, Phf19, Gsn, ENSMUSG00000085201, Scai, Acvr2a, Gpd2, ENSMUSG00000054181,
Ssb, Gorasp2, Gm26558, Sp3os, Celf1, Prdm11, Hsd17b12, Caprin1, Nop10, G630016G05Rik, ENSMUSG00000086328, Rtf1, Mga, AV039307, Ttbk2, Tmem62, ENSMUSG00000105465, Lcmt2, Mapda, Usp8, Bcl2l11, Tmem87b, Ttl, ENSMUSG00000087151, Polr1b,
Cenpb, Gm38455, Plcb1, Kif16b, Kif16bos, Dtd1, Entpd6, Mcts2, Commd7, Dnmt3b, ENSMUSG00000079000, Efcab8, Zfp341, ENSMUSG00000097602, Ncoa6, Uqcc1, Gm23925, Gm826, Ctsa, Neurl2, Npepl1, Adrm1, Gmeb2, A930001A20Rik, Ythdf3,
Mtfr1, Nceh1, Mfsd8, Gm2011, Maml3, Serp1, Eif2a, ENSMUSG00000103718, S100a13, S100a1, Cers2, ENSMUSG00000093424, Otud7b, Notch2, St7l, Capza1, Rap1a, Gpsm2, Snora24, ENSMUSG00000104960, Ap1ar, Gm43653, Tet2, Gm42567, Mir1956,
Stpg2, Gm15540, Usp33, Acadm, Cyp7a1, Chd7, Pdp1, 1700123M08Rik, Nbn, Cpne3, Fbxl4, Unc13b, Gne, Grhpr, Ncbp1, Tstd2, Tgfbr1, Acnat1, Slc44a1, Epb41l4b, Dnajc25, ENSMUSG00000092345, Klhl9, Gm26566, Pgm1,
Plpp3, Cyb5rl, Mrpl37, Lrrc42, Ift25, Dio1, Zyg11a, Kti12, Osbpl9, Cmpk1, Gm24045, Eri3, Ipo13, Ebna1bp2, Cfap57, Psmb2, Taf12, Rcc1, Xkr8, Nr0b2, Zfp593, Pdik1l, Clic4, Gale, E2f2,
Kdm1a, Cdc42, Usp48, Agmat, Dhrs3, Mfn2, 2510039O18Rik, ENSMUSG00000084807, Gm13065, Eno1, Pank4, Abcb1a, Ptpn12, Cdk5, Smarcd3, En2, Ift172, Rbks, Babam2, Gm10463, Letm1, Sh3tc1, Tbc1d14, Tapt1, Gm42984,
Fam184b, 9630001P10Rik, Dhx15, 9230114K14Rik, Arap2, Rfc1, Guf1, ENSMUSG00000107291, Usp46, Srd5a3, Polr2b, Noa1, Scarb2, 2010109A12Rik, Ccni, Hnrnpdl, 5430416N02Rik, ENSMUSG00000098711, ENSMUSG00000098793, Gm42690, Gbp11, Dipk1a, Fgfrl1, Gtpbp6, Ep400,
Gm15559, Dynll1, ENSMUSG00000086368, ENSMUSG00000086849, Rab35, 1110006O24Rik, Prkab1, Wsb2, Gm10390, Camkk2, Gm43684, Clip1, Gm43797, Denr, Ncor2, Psph, Nupr2, Rabgef1, Gtf2i, Gtf2ird1, Gm42882, Cldn3, Orai2, Ephb4, Agfg2,
Dnaaf5, ENSMUSG00000086873, Polr1d, 2210417A02Rik, Gm15409, ENSMUSG00000108207, Glcci1, A430035B10Rik, Foxp2, Tes, Gm15473, Nrf1, Cald1, Nup205, Kdm7a, Gm49041, Ndufb2, Gm16272, Zfp746, Zfp775, AI854703, Hnrnpa2b1, Cbx3, 9130019P16Rik, Wipf3,
Plekha8, Tigd2, Gng12, ENSMUSG00000053442, Eif2ak3, Rnf103, Vamp5, Mrpl19, Gm44202, Pole4, Mogs, Dguok, Rab43, Isy1, Rab7, Gm44005, Chchd6, Txnrd3, Chst13, Klf15, Iqsec1, Lrig1, Suclg2, Gm33201, Tmcc1,
Ankrd26, Adipor2, Fbxl14, Rad52, ENSMUSG00000097831, Il17ra, Bid, Gm44014, Necap1, Phb2, Emg1, Zfp384, Cracr2a, Tspan9, 2310001H17Rik, Gm47861, Cmas, Gm7457, Klhl42, Ube2s, Isoc2a, Zfp787, Gm45841, Obox4-ps1, Selenow,
Strn4, Fkrp, Six5, Itpkc, Zfp36, Hnrnpl, Gm44702, Map4k1, Eif3k, Fam98c, ENSMUSG00000099098, Tbcb, Polr2i, 1700020L13Rik, Wdr62, Pdcd2l, Dpy19l3, Plekhf1, Gm7238, Josd2, Myh14, Gm15545, Prmt1, Rras, Dbp,
Svip, Mphosph10, Mcee, Snrpa1, Gm34664, Mesp2, Anpep, ENSMUSG00000109383, Tlnrd1, Clns1a, Rsf1os2, Slco2b1, Rab6a, Stim1, Arfip2, ENSMUSG00000089847, Gm45799, Rpl27a, Snora3, Ndufab1, Cln3, Zfp553, Fus, Mcmbp, Tacc2,
Edrf1, Pgghg, Pnpla2, Ppfia1, Rab20, ENSMUSG00000096957, Adprhl1, Thsd1, Smim19, Slc20a2, Kat6a, Fnta, Rnf170, Hook3, Gm45692, Ufsp2, Cfap96, Snx25, Gm15634, Vegfc, Mfap3l, ENSMUSG00000109930, Msmo1, Naf1, Zfp869,
Upf1, Gdf15, Ifi30, ENSMUSG00000110575, Pik3r2, ENSMUSG00000100691, Mast3, Mir7240, Ocel1, Nr2f6, Gtpbp3, Ap1m1, Cherp, Adgrl1, Mri1, G430095P16Rik, ENSMUSG00000110524, Mmp15, Slc38a7, Cbfb, Atp6v0d1, ENSMUSG00000104168, Ctcf, Slc7a6os, Prmt7,
Sntb2, Nob1, Tat, Cmtr2, Aars1, Bcar1, Gabarapl2, Cdyl2, Cmc2, Cenpn, ENSMUSG00000110459, Necab2, Mir7687, Zcchc14, Cdt1, Cbfa2t3, Gm45893, Cdh15, Sult5a1, Tcf25, Arv1, Ttc13, Irf2bp2, Gm31718, Mtmr2,
Med17, Taf1d, Zfp558, Ppan, S1pr5, Gm48303, Angptl8, Swsap1, Prkcsh, Odad3, Herpud2, Gm29642, Srpra, Foxred1, Cdon, D630033O11Rik, Nectin1, Apoa5, Tmem266, Hmg20a, Peak1, Ulk3, Parp16, Clpx, Spg21,
Snx1, Lactb, Cgnl1, Fbxo9, Gsta13, Cox7a2, Dipk2a, Atp1b3, Rnf7, Pik3cb, Uba5, Acad11, Manf, ENSMUSG00000090207, Mapkapk3, Gm17040, Tmem115, Impdh2, Nckipsd, Smarcc1, Als2cl, Tmie, Glb1, Tmppe, Tgfbr2,
Gm47289, ENSMUSG00000092042, Abhd5, Exosc7, Zdhhc3, Slc35a2, Suv39h1, Xk, 5730405O15Rik, Jade3, Nkrf, Aifm1, Slc25a14, Gpc4, Slc9a6, Zfx, Ftx, Slc16a2, Magt1, Pgk1, Rragb, Rab9, Tcea1, Gm15818, Ncoa2,
Gm28287, ENSMUSG00000102766, Lmbrd1, Inpp4a, Map4k4, Gls, Satb2, Nrp2, ENSMUSG00000102140, Acadl, Gm16076, Igfbp2, Hjurp, Dusp28, Gin1, Tfcp2l1, Ccnt2, 2900009J06Rik, ENSMUSG00000086706, Plekha6, Btg2, Rnpep, Timm17a, Camsap2, Nr5a2,
Gm29529, Tor1aip1, Ralgps2, ENSMUSG00000101905, Sec16b, Fmo2, ENSMUSG00000095752, Atf6, Crp, Adss2, Smyd3, H3f3a, H3f3aos, Spata17, Gpatch2, Iyd, Lrp11, Abracl, Bclaf1, ENSMUSG00000069713, Ahi1, Smlr1, Gm29571, Trmt11, Rnf217,
Rsph4a, Gm16364, Ccdc162, Gm35028, Asf1a, Septin10, Sowahc, Tysnd1, Gm25862, Ctnna3, Jmjd1c, Specc1l, Gstt1, ENSMUSG00000085468, Tmem259, Cirbp, 2310011J03Rik, Pcsk4, Reep6, BC025920, Rtcb, 1810014B01Rik, ENSMUSG00000054027, Gm18391, Socs2,
5730420D15Rik, Nudt4, Osbpl8, Phlda1, 4933440J02Rik, Lgr5, Cct2, Yeats4, Gm48772, Mbd6, ENSMUSG00000092593, Stat6, Naca, Bloc1s1, Mtfp1, Tbc1d10a, Lif, Gas2l1, Nudcd3, A730071L15Rik, Tmed4, Zmiz2, Tbrg4, Igfbp1, Ppp3r1,
C1d, Slc1a4, Ugp2, Tmem17, B3gnt2, ENSMUSG00000092626, Psme4, Pank3, Clint1, Thg1l, Mgat1, Hnrnph1, Rufy1, Zfp2, Nhp2, N4bp3, D930048N14Rik, Trappc2b, Cdkl3, Carinh, Gemin5, Sack1g, Ulk2, Pigl, Ncor1,
Snord49b, Snord49a, 2410006H16Rik, 9130213A22Rik, Cyb5d1, Naa38, Polr2a, Tmem102, Slc2a4, Gabarap, Camkk1, 4732414G09Rik, Srr, Smg6, Tlcd2, Cpd, Coro6, Trp53i13, Abhd15, Flot2, Nle1, ENSMUSG00000096205, 4930556N13Rik, B230206L02Rik, Kat7,
Gm11520, Spop, Kpnb1, Arhgap23, Cisd3, Ormdl3, Stat5b, Vat1, Etv4, Eftud2, Dnaaf19, Icam2, Cep95, Ddx5, Smurf2, Gm11714, E030025P04Rik, Fam20a, Abca6, Grb2, Rnf157, Prpsap1, Sec14l1, Syngr2, Gm20708,
Pgs1, Lgals3bp, Gm11747, Engase, Baiap2, Gm11767, Foxk2, Sdc1, ENSMUSG00000096940, Gm48558, Gm36495, Pdia6, Grhl1, Ahr, Gm48236, Crppa, ENSMUSG00000091007, Pnpla8, Gm47096, Egln3, Sos2, L2hgdh, Dmac2l, Sgpp1, Syne2,
Mthfd1, Gm47525, Pals1, Dcaf5, Acot2, Tmed8, Samd15, Sel1l, Eml5, Gm48771, Serpina6, Serpina1a, Wars1, Wdr25, Gm19605, Gm48632, Siva1, Zfp386, Sp4, Tasor2, ENSMUSG00000110055, Rala, ENSMUSG00000113528, H2ac15, H2bc15,
ENSMUSG00000105580, Gmnn, Acot13, Tdp2, Gpld1, Tubb2a, Fam50b, Dsp, Rps17-ps1, ENSMUSG00000114247, Nedd9, Gm26877, Ranbp9, Nup153, Tpmt, Kdm1b, Dek, ENSMUSG00000114681, A330033J07Rik, ENSMUSG00000113399, Grk6, Smad5, ENSMUSG00000098328, ENSMUSG00000098614, ENSMUSG00000098732,
Kif27, 4930455J16Rik, Gm47947, Gm48500, Clptm1l, Tert, ENSMUSG00000089827, Lysmd3, Ssbp2, Arsb, Gm47210, Scamp1, Zbed3, Ocln, Rpp14, Kctd6, Thoc7, Nid2, D14Ertd670e, Zcchc24, Anxa11, Slmap, Erc2, Itih4, Eaf1,
Mettl6, A930038B10Rik, Fbxo34, Zfp219, Gm49086, Dad1, Mphosph8, Btf3-ps18, Ift88, Fgf9, Spata13, Sox7, Zfp395, Gm48449, Chrna2, Dpysl2, Gm5464, Bnip3l, Bmp1, Gm16549, Esd, Zc3h13, Vwa8, Fbxl3, Clybl,
Osmr, Myo10, Dap, Pabpc1, Ncald, Rrm2b, Ext1, Gm16006, Trib1, Ago2, Ptk2, Gm49066, Top1mt, Zfp623, Scrib, Slc33a2, ENSMUSG00000115854, Gm16576, Rbx1, Gm20324, Prr5, Cdpf1, Ttc38, C230037L18Rik, Tmem117,
Gpd1, Csrnp2, Dazap2, Soat2, Dnaja3, Nudt16l1, Gm16861, ENSMUSG00000093897, Litaf, Rsl1d1, 2610020C07Rik, Gspt1, Mir1945, Cpped1, Ntan1, ENSMUSG00000099314, Pkp2, ENSMUSG00000089861, Ypel1, Ccdc116, Ydjc, ENSMUSG00000087556, Septin5, 2510009E07Rik, Ccdc50,
ENSMUSG00000116570, Dynlt2b, Umps, Gm15829, Pdia5, Igsf11, Spice1, ENSMUSG00000102101, Cpox, Chmp2b, Runx1, Chaf1b, Hlcs, Pigp, Ttc3, Scaf8, Gm21926, Snx9, ENSMUSG00000023809, Sft2d1, 4930506C21Rik, Gm49987, Prkn, Pacrg, Zfp983,
ENSMUSG00000117070, Pkd1, Jpt2, Uqcc4, Mcrip2, Fam234a, Neurl1b, Ergic1, Taf11, Gm49802, Mapk14, Srsf3, Gm16196, Cdkn1a, ENSMUSG00000117050, ENSMUSG00000117592, Ndufv3, U2af1, Hsd17b8, Slc39a7, Rxrb, Gm20427, Gm20547, Ppp1r18, ENSMUSG00000087443,
ENSMUSG00000092366, Enpp4, Hsp90ab1, Lrrc73, Foxp4, ENSMUSG00000106418, Safb2, Safb, Twsg1, Ptprm, Dlgap1, Xdh, Crim1, ENSMUSG00000117648, Cdc42ep3, Gm17315, Ppp1r21, Map3k8, 4833419F23Rik, Gm50096, Svil, Zeb1, ENSMUSG00000092097, Snrpd1, Mib1,
Cabyr, Ttr, Gm16090, Zfp397, Ino80c, Tpgs2, AW554918, Ammecr1l, Gm10548, ENSMUSG00000091842, Hbegf, Eif4ebp3, Tmed7, Eif1a, Prrc1, Synpo, Ppargc1b, Adrb2, Gm9949, Onecut2, Fech, Mbd2, Mex3c, Me2, Mbd1,
Pstpip2, Epg5, Rbfa, Nfatc1, ENSMUSG00000117888, Zfp407, Cyb5a, Unc93b1, ENSMUSG00000024869, Gm16312, Nudt8, 4833408A19Rik, Cdk2ap2, Coro1b, Syt12, Top6bl, Drap1, AI837181, Scyl1, ENSMUSG00000043488, ENSMUSG00000098986, Dpf2, Gm42067, Slc3a2, Gm25855,
Gm25894, ENSMUSG00000108414, Tut1, Fads2, Prpf19, Osbp, Dtx4, Gna14, Dock8, Stambpl1, Plce1, Aldh18a1, Gm27042, Slc25a28, BC037704, Nt5c2, Sh3pxd2a, Zdhhc6, Ablim1, ENSMUSG00000092655, Suv39h2, Cdnf, Msantd7, Hspa14, Sephs1,
Dhtkd1, Proser2, A230108P19Rik, Atp5f1c, Mllt10, 4921504E06Rik, Arhgap21, Gm13375, Nsmf, ENSMUSG00000092845, Nelfb, Agpat2, Surf2, Surf1, Surf4, Stkld1, Ralgds, Phyhd1, Ciz1, St6galnac6, Dab2ip, Grb14, Ttc21b, ENSMUSG00000109667, Sp3,
Hnrnpa3, Gm24574, E030042O20Rik, Sestd1, Ube2e3, Clp1, Ube2l6, Slc43a1, Psmc3, Gm13778, Ldlrad3, Trim44, Lgr4, Slc12a6, Pak6, Itpka, Ppip5k1, Dut, Stk35, Shld1, Kat14, Pet117, Naa20, Cst3, ENSMUSG00000109877,
Edem2, Ergic3, 6430550D23Rik, Rpn2, Mroh8, Dhx35, Top1, Sys1, Cse1l, B4galt5, Ube2v1, Zfp64, Vapb, Psma7, Ss18l1, Cables2, Ppdpf, Zgpat, Arfrp1, Tpd52l2, Prpf6, E2f5, Rpl22l1, ENSMUSG00000103827, Larp1b,
Naa15, Gm20402, Pfn2, ENSMUSG00000106553, Sh3d19, Etv3, Mrpl24, Gpatch4, Lmna, Slc50a1, Gm22642, Gm15417, Hax1, Gm19710, Slc39a1, Them4, Bcl9, Man1a2, Dennd2d, Dram2, Cept1, Rbm15, Prmt6, ENSMUSG00000105509, Arhgap29,
Gclm, Fnbp1l, Cfi, Ppp3ca, Ddit4l, Tspan5, Gbp7, Ctbs, Rpf1, Rabggtb, ENSMUSG00000065463, Gm43400, Srsf11, Lyn, Rps20, Gm24016, Bpnt2, Nsmaf, ENSMUSG00000085558, Plekhf2, Gm11844, Wwp1, Ggh, Bach2, Mdn1,
Ube2j1, 4933421O10Rik, Pm20d2, Arhgef39, Exosc3, Anp32b, Gabbr2, Nr4a3, Tmem38b, Rad23b, Elp1, Abitram, Tmem245, Hsdl2, Slc31a2, Mir455, Orm1, Orm2, Atp6v1g1, Mpdz, Ccdc171, Acer2, Ror1, C8a, Prkaa2,
Zyg11b, Rnf11, Mob3c, Mast2, Ipp, Nasp, Prdx1, Mutyh, Toe1, Rps8, Gm26330, Snord55, P3h1, AU022252, Mycl, Gm12915, Yrdc, 1110065P20Rik, Snip1, Zc3h12a, ENSMUSG00000084869, ENSMUSG00000070717, Ythdf2, Mtfr1l, Hmgcl,
Hnrnpr, Epha8, Mul1, Spen, ENSMUSG00000078494, Gm23303, Mtor, Masp2, Errfi1, 1700045H11Rik, Park7, Dnajc11, Phf13, Plekhg5, Slc35e2, Ssu72, Plekhn1, Cdk6, Pex1, Rbm48, Cyp51, Sri, Gm15730, Abcb1b, Gm5106,
Tmem243, Napepld, Kmt2e, Selenoi, Cib4, Dpysl5, Eif2b4, Snx17, Ppp1cb, Gm43312, Slc75a1, Dok7, Wfs1, Wdr1, Adgra3, Gm42460, Gm43837, Klf3, ENSMUSG00000097640, ENSMUSG00000106205, Pds5a, ENSMUSG00000052154, Dcun1d4, Aasdh, Dck,
Slc4a4, Thap6, Cxcl9, Sowahb, Enoph1, Klhl8, ENSMUSG00000099061, Gm29464, Glmn, Rpap2, Tmed5, Pcgf3, Crybb3, Fam222a, ENSMUSG00000085708, Tbx3os1, Gm43420, Pheta1, ENSMUSG00000104719, Vps29, Rad9b, Anapc5, Ogfod2, ENSMUSG00000085433, Kmt5a,
Ssc4d, Polr2j, Vgf, Cyp3a13, Ap4m1, Mcm7, Fam20c, Pdgfa, Lfng, Gm43703, Ttyh3, Gna12, Sdk1, Zfp12, Zfp655, ENSMUSG00000104895, Usp12, ENSMUSG00000104845, Pomp, Ubl3, N4bp2l1, C1galt1, Coxfa4, Tmem106b, Atp6v1f,
Smo, Ssbp1, ENSMUSG00000108117, Spmip4, Mir148a, Mturn, Gm28402, Gars1, Abcg2, Gadd45a, E230016M11Rik, Atoh8, Vamp8, Kcmf1, Pcgf1, Dctn1, Eefsec, ENSMUSG00000107561, Sec61a1, Gm44430, Slc41a3, Xpc, Lsm3, Ppp4r2, Pparg,
Rassf4, Grcc10, Rnu7, Tpi1, Cdca3, Usp5, ENSMUSG00000107761, Parp11, Tead4, Etv6, Gm17088, Dusp16, C2cd5, Tm7sf3, Tmem86b, Zfp444, Nop53, ENSMUSG00000093249, Inafm1, Sae1, Ppp5c, Polr1g, Gm16174, Pvr, ENSMUSG00000090075,
Irgq, Gm53033, Cyp2b10, ENSMUSG00000108487, Gm44641, Sertad3, Timm50, Sirt2, Nfkbib, Spint2, Gm26920, Zfp566, Arhgap33, Kmt2b, Gm17077, Uba2, ENSMUSG00000093153, Zfp507, E130304I02Rik, Etfb, Etfbl, Akt1s1, Mir707, Irf3, Gys1,
Ruvbl2, Ftl1, ENSMUSG00000110350, Plekha4, Ppp1r15a, Sphk2, Rpl18, Spty2d1, Gm32031, Csrp3, Gm2788, E2f8, Klf13, Tjp1, Mctp2, Furin, Gm15880, 3110040N11Rik, Gm45845, Gm45016, Mex3b, Gm45838, Tmem126b, Dlg2, Pak1,
Gm44507, Thap12, ENSMUSG00000086477, ENSMUSG00000109559, Numa1, Trim30d, Fhip1b, Gm45885, Dennd5a, Ccp110, Polr3e, Xpo6, Spns1, Sult1a1, Zfp768, Zfp747l1, Fbrs, Bcl7c, Mir762, Bag3, Acadsb, Ikzf5, Dock1, Zfp511, Tubgcp2,
Bet1l, Ric8a, Ptdss2, Irf7, Chid1, Ap2a2, Ccnd1, Arhgef18, Mcf2l, Tdrp, Vdac3, Ikbkb, Tti2, Rbpms, AI429214, Vps37a, Cnot7, Cfap97, E030037K01Rik, Wwc2, Spcs3, Sh3rf1, Klhl2, Lpar2, Yjefn3,
Ell, Mpv17l2, Use1, Abhd8, Mrpl34, ENSMUSG00000074235, Scoc, Syce2, ENSMUSG00000003812, Ces1d, Gm15889, Ces2c, B3gnt9, Zdhhc1, Cenpt, Slc12a4, Pla2g15, Wwp2, Zfhx3, Txnl4b, Dhx38, Glg1, Ldhd, Maf, Osgin1,
Clmb, Mvd, Rnf166, Ctu2, Chmp1a, Spata33, Spata2l, ENSMUSG00000097637, Agt, ENSMUSG00000110498, Gm26397, Rbm34, Pard3, Cep57, ENSMUSG00000097439, Zfp872, Rp9, Dpy19l1, Gm47772, Gm25346, Chek1, Cenatac, A830035O19Rik, Scamp5, Cox5a,
Pkm, Rplp1, 2300009A05Rik, Gm16759, Aagab, Iqch, Slc51b, Eef1a1, Phip, Tent5a, Tmed3, ENSMUSG00000111666, Gm22717, ENSMUSG00000110827, Pxylp1, Armc8, Ppp2r3a, ENSMUSG00000101001, Amotl2, Alas1, Gm33564, Nprl2, Cyb561d2, Rhoa, Tcta,
Wdr6, Nbeal2, Pdcd6ip, ENSMUSG00000088713, Sec22c, Ss18l2, Pomgnt2, ENSMUSG00000111873, Rbm3, Rbm3os, Bcor, Gm14636, Araf, Uxt, A230072C01Rik, C1galt1c1, Gk, Las1l, Igbp1, Ogt, Abcb7, Hmgn5, Cstf2, Apex2, Fam120c,
A230072E10Rik, Tspyl2, Sms, Pdha1, Pcmtd1, Rrs1, Gm37409, Tram1, Rpl7, Ube2w, Gm38342, Smap1, Gm37591, Dst, Fam168b, ENSMUSG00000102231, Txndc9, Tbc1d8, Gm31812, Hibch, Mob4, Fzd7, Nop58, Mreg, ENSMUSG00000093956,
Abcb6, Tuba4a, Serpine2, 2810459M11Rik, Armc9, Ptma, Gigyf2, Gm15375, Sh3bp4, Lrrfip1, Ilkap, Sned1, Bok, Macir, Dsel, Tsn, Rnu4atac, ENSMUSG00000107722, En1, Pik3c2b, Gm1627, Gm38140, Klhl12, Gm37935, Ppp1r12b,
Rnf2, Smg7, ENSMUSG00000049881, Rasal2, Cryzl2, Cop1, Cacybp, 4933417C20Rik, Gm37729, Klhl20, 2810442N19Rik, Vamp4, Prrc2c, Gm16548, Atp1b1, Fcgr2b, Apoa2, Tstd1, Dcaf8, Igsf8, Tagln2, Cep170, Desi2, Drc8, ENSMUSG00000104520,
Gm38293, Trp53bp2, ENSMUSG00000073482, Gm37542, Mtarc1, Mtarc2, Iars2, Gm37785, Gm37929, Ints7, Dtl, Gm38037, Gm10516, Gm37055, Irf6, A330023F24Rik, Gm16897, Gm37027, Tab2, Gm48728, Map7, Hbs1l, Hey2, Calhm6, Traf3ip2,
Slc16a10, Cdk19, ENSMUSG00000038491, Fig4, Afg1l, Snx3, Mcu, ENSMUSG00000071280, Slc29a3, Unc5b, Lrrc20, Sar1a, ENSMUSG00000112581, Cisd1, Rsph14, Gm48148, Gm10787, ENSMUSG00000112641, Cstb, Cdc34, Polr2e, Midn, Adamtsl5, Abhd17a, Gm29093,
Zbtb7a, Fzr1, Dohh, Nuak1, Gm47962, Ascl1, Dram1, Slc25a3, ENSMUSG00000098526, ENSMUSG00000099307, Rmst, Snrpf, 4933408J17Rik, Cep83, Cep83os, Rlig1, Tmtc2, Gm15663, Nap1l1, Mdm2, Ctdsp2, R3hdm2, Gm23819, Atp5f1b, ENSMUSG00000111947,
Spryd4, Apon, Apof, Il23a, Gm23241, Nabp2, Tmt1b, Patz1, Osbp2, Mtmr3, Ascc2, Ddx56, Pno1, Dnaaf10, Actr2, Gm12043, Xpo1, ENSMUSG00000083990, Efcab9, Mir103-1, Ublcp1, Or2v1, Ifi47, Mapk9, Rasgef1c,
P4ha2, Anxa6, Gm12249, Faxdc2, Irgm2, Igtp, Zfp672, ENSMUSG00000087347, 2810021J22Rik, Guk1, Arf1, Wnt9a, Mprip, Map2k3, Map2k3os, Lrrc75a, Mmgt2, Tnfsf13, Plscr3, Ybx2, Cxcl16, Zmynd15, Gltpd2, Gm12317, Mink1,
Zfp3, Mybbp1a, Rtn4rl1, Serpinf1, Gm12336, Mir22hg, Rilp, Phf12, Slc46a1, Poldip2, Vma12, Gm38577, Lig3, Gm11423, Rffl, Heatr6, Appbp2, Appbp2os, Bcas3, ENSMUSG00000095969, ENSMUSG00000098641, ENSMUSG00000104896, Dgke, Spag9, Ankrd40cl,
Gm11522, Igf2bp1, Gm29202, Scrn2, Pip4k2b, Mir8102, Lasp1, Mien1, Gm12352, Grb7, Msl1, Cnp, Stat3, Retreg3, Tubg1, Cntnap1, Ccr10, Wnk4, Asb16, Grn, Nmt1, Spata32, Cyb561, Gm9910, Ddx42,
Ccdc47, Ftsj3, Psmc5, ENSMUSG00000099125, Bptf, Cep112, Cdr2l, Gga3, Mrps7, Llgl2, Rhbdf2, Afmid, Tk1, Cbx4, Rnf213, ENSMUSG00000043993, ENSMUSG00000085501, 0610009L18Rik, Actg1, Mrpl12, Sirt7, Mir6936, Cenpx, Lrrc45, Csnk1d,
Zfp750, Qtgal, Ncoa1, Sf3b6, Mfsd2b, ENSMUSG00000111889, 5033421B08Rik, Ttc32, Ddx1, Taf1b, Kidins220, ENSMUSG00000113774, Dus4l, Cog5, Gm18939, Gm47552, Cfl2, ENSMUSG00000113209, Baz1a, Nfkbia, Gm24233, Fancm, Gm47870, Cdc50b, ENSMUSG00000087700,
Ppp2r5e, Hspa2, 4930426I24Rik, Sptb, Actn1, Pcnx1, Sipa1l1, Tmed10, Gm47819, Flvcr2, Irf2bpl, Ptpn21, Dglucy, Cpsf2, Ndufb1, Rin3, Serpina3m, Clmn, Gm47650, Slc25a29, Gm47980, ENSMUSG00000098709, Gm27528, Dync1h1, Gm35558,
Tecpr2, Cinp, Coa8, Bag5, Xrcc3, Aspg, Nudt14, ENSMUSG00000053499, Mtr, Psma2, Mrpl32, Sfrp4, H3c6, H4c3, H2ac4, ENSMUSG00000106203, Carmil1, Mrs2, Nqo2, Tubb2b, Prpf4b, ENSMUSG00000113170, Nrn1, ENSMUSG00000103789, Snrnp48,
ENSMUSG00000114638, Gm47352, ENSMUSG00000114662, Tmem14c, Elovl2, Hivep1, 5033430I15Rik, Atxn1, Card19, Nfil3, ENSMUSG00000089341, Arl10, Lman2, F12, Ddx41, ENSMUSG00000114633, ENSMUSG00000110477, Ubqln1, Naa35, Fbp1, Gm47603, Gm47585, Gm47602, Slc35d2, Cdc14b,
1810034E14Rik, Prxl2c, Gm49230, Zfp759, Rsl1, Zfp874a, Gm38307, Zfp493, Arsk, Skic3, Zfyve16, Dmgdh, Bhmt2, Tbca, Wdr41, F2rl1, Slc30a5, Pik3r1, Mast4, Erbin, ENSMUSG00000085204, Gm15322, Fst, Gm47040, Flnb,
Pxk, Slc4a7, Rarb, Gm48162, Thrb, Mrps16, Il17rb, Chdh, Glt8d1, Spcs1, Nisch, ENSMUSG00000115431, Ccser2, Tspan14, Gm49123, Rnase4, Ang, Oxa1l, Mmp14, Ajuba, Pabpn1, Zmym5, 2410022M11Rik, Xpo4, Cab39l,
Setdb2, Cdadc1, Spryd7, ENSMUSG00000097997, ENSMUSG00000098626, Pinx1, Msra, Ccdc25, R3hcc1, Ccdc122, Lacc1, Sugt1, Bora, Mzt1, Mir5130, Kctd12, ENSMUSG00000115548, Ghr, Rpl37, Fyb1, Dnajc21, 4930556M19Rik, Mtmr12, Cdh9, Oxr1
